# calcium-dependent protein serine/threonine phosphatase activity

Organism: Homo sapiens
Source: miEAA, miRPathDB GO Molecular function mature

microRNAs (5):
- hsa-miR-376a-3p
- hsa-miR-4704-5p
- hsa-miR-532-3p
- hsa-miR-5699-5p
- hsa-miR-6758-3p
